# familial cold autoinflammatory syndrome 3

Organism: Homo sapiens
Source: GenCC gene-disease validity submissions

Genes (1):
- PLCG2 (phospholipase C gamma 2): strong (autosomal dominant, Labcorp Genetics (formerly Invitae)) PMID:137986 PMID:611762; supportive (autosomal dominant, Orphanet) PMID:22236196 PMID:23000145; limited (autosomal dominant, G2P); strong (autosomal dominant, PanelApp Australia) PMID:22236196 PMID:31853824

Identifier: MONDO:0013766
